Gene list: mTOR signaling pathway
Species: Caenorhabditis elegans
Database: WormEnrichr library KEGG 2019
Set type: genes taking part in a curated pathway

Genes (78):
rps-6, vha-8, vha-18, ife-5, nprl-3, rskn-1, fnip-2, lmtr-5, ife-1, daf-15, daf-2, mek-2, sgk-1, mop-25.2, vha-15, rict-1, npp-20, F13H10.3, gsk-3, mom-5, age-1, npp-18, dsh-1, vha-10, ragc-1,
R04A9.7, pkc-2, par-4, vha-11, vha-14, lmtr-2, R10H10.7, sem-5, cwn-1, lin-45, aak-1, lmtr-3, let-363, strd-1, unc-51, let-60, sinh-1, mig-1, dsh-2, cfz-2, akt-2, mom-2, nprl-2, ist-1, skpt-1,
aap-1, mlst-8, vha-13, gskl-1, spe-5, aak-2, lin-17, Y32H12A.8, egl-20, akt-1, rsks-1, pdk-1, mpk-1, C44H4.6, rheb-1, mop-25.1, vha-9, rho-1, flcn-1, daf-18, vha-12, depd-5, clk-2, ife-3, raga-1,
sos-1, ife-4, ife-2
